Gene set: Mental retardation progressive spasticity
Species: Homo sapiens
Database: Enrichr library Rare Diseases GeneRIF ARCHS4 Predictions
Set type: genes associated with a disease
Resource: https://www.ncbi.nlm.nih.gov/gene/about-generif

Genes (200):
AARS1, ABAT, ABCA2, ACAP3, ADGRB2, ADGRL1, ADORA1, AGAP1, AGAP3, AKAP6, ANKFY1, AP3D1, APBB1, APLP1, ARHGAP21, ARHGAP35, ARHGEF12, ARHGEF25, ARHGEF4, ARNT2, ASPNAT, ATN1, ATP1B2, ATP2A2, ATP6V0A1,
B3GAT1, B4GALNT4, B4GAT1, BACE1, BRSK1, CARNS1, CDC42BPB, CDK16, CDK18, CERCAM, CERS1, CLIP2, CLIP3, CNDP1, CNP, COBL, CTIF, DAAM2, DAB2IP, DAG1, DBNDD2, DCTN1, DDB1, DIP2C, DNAJB2,
DNM1, DOCK3, DTNA, DYNC1H1, DYNC1LI2, EFHD1, EPB41L1, EPN1, ERMN, EXOC6B, FAM131B, FAM168A, FAM219A, FEZ1, FGF1, GDI1, GNAO1, GPM6B, GPR37, GPRC5B, GTF3C1, HAPLN2, HCN2, HECTD4, HERC1,
HERC2, HERC2P2, HIP1R, HIPK2, HTT, HUWE1, IGSF8, IPO13, KCNJ10, KIF1A, KIF1B, KIF1C, KIF3C, KIF5A, KLC2, LGI3, LLGL1, LMTK3, LSS, MAG, MAP1A, MAP3K10, MAP4, MAP6D1, MAPK8IP1,
MAPK8IP2, MAPKBP1, MAPRE3, MATR3, MBP, MCF2L, MEGF8, MICAL3, MOBP, MOG, MPDZ, MPRIP, MTCL2, MTOR, MTSS2, MTURN, MVB12B, MYRF, NACAD, NCKAP1, NCS1, NDRG2, NDRG4, NFASC, NFE2L1,
NLGN2, NYAP1, PACS2, PAFAH1B1, PAQR6, PDE4DIP, PFKM, PHLDB1, PKD1, PKP4, PLEKHB1, PLEKHH1, PLP1, PLXNB3, PPFIA3, PPP2R5B, PREPL, PRR18, PRRC2B, PRRT1, PTK2, PTPRS, RAB40B, RAB6B, RABGAP1,
REEP2, RNF187, RUSC2, S100B, SAMD4B, SBF1, SCAMP5, SCARB2, SCD5, SCRN1, SEPTIN4, SEPTIN8, SLAIN1, SLC22A17, SLC25A23, SLC28A2, SLC6A1, SMARCD3, SORT1, SPAG9, SPTAN1, SPTBN1, SRCIN1, SREBF2, STXBP1,
SUGP2, SYT11, TAOK2, TBC1D16, THRA, TMEM151A, TMEM179, TMEM184B, TMEM235, TMEM59L, TNPO2, TOM1L2, TPPP, TTLL7, TTYH2, TUBB4A, TYRO3, UBA1, UBR4, USP54, VPS13D, WDFY3, ZC3H7B, ZFYVE9, ZSWIM8
